TRPC1 (Homo sapiens): relations recorded in curated interaction databases

TRPC1 interacts with BMPR2 (HPRD) [PMID 15188402]; CAV1 (IntAct/DIP/BioGRID/HPRD) [PMID 10980191, 12732636, 19052258, 19897728]; CIT (BioGRID) [PMID 31586073]; DRD2 (BioGRID) [PMID 18261457]; ELAVL1 (BioGRID) [PMID 19322201]; ENKUR (BioGRID) [PMID 15385169]; FKBP4 (BioGRID) [PMID 15199065]; GRIA1 (HPRD) [PMID 14614461]; GRM1 (BioGRID) [PMID 14614461]; H2BC9 (IntAct/BioGRID) [PMID 30021884]; HOMER1 (BioGRID/HPRD) [PMID 14505576]; HOMER3 (BioGRID) [PMID 14505576]; ITPR1 (BioGRID) [PMID 14505576]; ITPR2 (HPRD) [PMID 11336651]; ITPR3 (BioGRID/HPRD) [PMID 10980191, 11290752, 19052258]; KIF23 (BioGRID) [PMID 31586073]; MDFI (HPRD) [PMID 14530267]; MX1 (BIND/IntAct/HPRD) [PMID 15757897]; ORAI1 (IntAct/DIP) [PMID 21408196]; PKD2 (IntAct/BioGRID/HPRD) [PMID 10097141, 25114176]; RHOA (BioGRID/HPRD) [PMID 12766172]; STAU1 (BioGRID) [PMID 30948266]; STIM1 (IntAct/DIP/BioGRID) [PMID 19897728, 21408196, 22446186]; TNFRSF1A (BioGRID) [PMID 20458742]; TRPC3 (BioGRID/HPRD) [PMID 9215637, 10199829, 12857742].
TRPC1 interacts with TRPC4 (BioGRID/HPRD) [PMID 12032305, 12857742]; TRPC4AP (BioGRID) [PMID 20458742]; TRPC5 (BioGRID/HPRD) [PMID 11301024, 12032305, 12857742]; TRPC6 (BioGRID/HPRD) [PMID 12857742].
TRPC1 is in a complex with CAV1 (CORUM) [PMID 10766822]; CTNND2 (CORUM) [PMID 17224452]; GNA11 (CORUM) [PMID 10766822]; HOMER3 (CORUM) [PMID 14505576]; ITPR1 (CORUM) [PMID 12766172]; ITPR3 (CORUM) [PMID 10766822, 14505576]; ORAI1 (CORUM) [PMID 17224452]; RHOA (CORUM) [PMID 12766172]; TRPC3 (CORUM) [PMID 15972814]; TRPC7 (CORUM) [PMID 15972814].